Relations of Homo sapiens C2orf15 in MSigDB transcription factor motif sets, through Pathway Commons

C2orf15 has its expression controlled by EGR3; GFI1; NRF1; RFX1; SP1; VSX1.